Organism: Homo sapiens
Source: Enrichr library Rummagene signatures
Set type: gene sets mined from supplementary tables of open-access papers
Resource: https://rummagene.com/

Labelled up (317):
PADI1, ADAMTS1, FGF20, MSN, HIC1, GABRA2, NLGN4Y, TRIM43B, MCCC2, MS4A2, ASB2, MYT1L, RAB31, MYF6, OR2V2, HBA2, HK2, HAND2, PAQR5, INSRR, ACADL, KRT33A, NHLH1, KIT, CCR4,
COL5A2, SEMA7A, OR6K2, CLEC1B, KRT27, OTULINL, GUCY1A2, ISL1, MMP2, KLF7, PFKFB4, TRIM49D1, SLN, DLX5, MAP1B, TMEM45B, ADTRP, SERHL, GYPE, TNF, PDK1, EDN2, DKKL1, PTEN, LTB,
DOCK8, SEMA6A, AKAP12, CSN2, LYPD6, SERHL2, TLR7, ALKAL1, SEMA6D, ULBP1, TRIM64B, KRT19, FAR2, PNCK, LPL, FAM47DP, SERPINF1, SAMD3, IGF1, TRIM49D2, TBX22, SLC17A2, SYCP2, TRIM51, CYP26A1,
KRT73, CSTA, GSTA3, AK4, KIAA1549L, B3GNT4, NDNF, AVPR1A, MNDA, DCAF4L2, NOL4, HOXD10, KCNJ2, SEPTIN4, GPR88, NKX6-1, COL8A1, CLIC3, PPBP, FMN2, OTX2, MAN1A1, KBTBD12, PPP1R36, WDFY4,
LIN7A, GSTA5, HAS1, CXCL13, PI15, IGFBP5, ALDOC, KRT83, SLC16A3, HMOX1, TBX5, CNIH3, MMP27, OR1A1, GYPB, TMEM132B, CXCR4, HBQ1, AK4P3, CYTH4, CD68, FOS, SLMAP, TRIM49C, SGK2,
CSRNP3, CCDC183, CASP1, CIART, FABP2, OSR1, LDHAL6B, UNC79, RLN1, TSHR, PDE4B, GYPA, CST11, PLAAT3, VWA5A, FCRL3, PNLDC1, SERPINB11, HBD, KCND1, PPFIA4, PRRX1, CBS, MICOS10-NBL1, LDHAL6A,
BRME1, GABRA6, GC, LRRC19, HAVCR2, KRTAP3-3, HBB, MAP2, SH3TC2, PADI4, VEGFA, KBTBD8, GSTA2, PLK2, ABO, AGXT2, BASP1, HBA1, APLN, FAM47C, SLC2A2, SCRG1, ULBP2, FSIP1, PIK3CG,
IL3, SOX9, ANKRD60, PPP1R18, GPR82, NECTIN3, RASAL2, TRIM51G, TM4SF4, BAMBI, DCAF4L1, CNTFR, SLC16A10, GDF3, KCNJ8, TRIM49B, TRIM64C, KRTAP12-3, PTH2R, PLOD2, DGKG, KRTAP12-2, NPY1R, MT2A, FAM110B,
ALDH1A1, NMNAT2, GIMAP1, SPACA7, PLXNA4, MT1X, EPHA3, KCNK10, FAT2, ID1, PTGS1, AQP4, OR2W1, ERO1A, CLIC6, NLGN4X, SPRR4, SNAP25, DNAH5, CD36, DNAJB7, CA3, MMP8, TNS1, RHAG,
BDH2, KRT1, ABCA13, PODNL1, CEACAM21, S100G, TMSB10, TMEM47, NALCN, CCL2, PPP4R3C, CYP1B1, RYR2, OR1A2, CHST2, EGLN3, ANGPTL4, HTR3B, ZNF385B, ADGRL4, TRIM77, L3MBTL4, SPRY4, NLRC4, MYH7B,
TEAD2, DIO2, PRSS35, FCRL5, SEPTIN1, SFXN3, TLR2, FAM47B, TUBB1, ENKUR, DLX2, STC2, FGFR1, TRIM64, GSTA1, SPOCK2, HSPH1, DNER, RLN2, GLDC, CACNG4, GJA1, ELMOD1, TRIM49, LRRTM4,
P4HA1, SPAG4, HTR1A, ULBP3, GSTM3, PAMR1, RGS16, PLA2G12B, RGS18, SMC1B, SLC24A3, GPX6, FST, DPYSL3, PYHIN1, FAM47A, NCAM2, THRSP, PROM1, COXFA4L2, GDA, TRIM43, LGI1, MEX3A, ASIC2,
SNCA, MAGEB6, ADRA1A, RELN, AQP11, HJV, MYBPC1, NMRK2, TLX1, MAGEB6B, DCAF4, GPER1, NBL1, CNGB3, KLK8, CA13, EDN1

Set: PMC3184096-pone.0024950.s004.xls-up-regulated genes-Supplementary Table S4a List Of Up-Regulated mRNAs Identified Via Microarray Analysis
Study: PMC3184096
